glial cell-derived neurotrophic factor receptor binding
Gallus gallus, Gene Ontology annotations

A growth factor that binds selectively and non-covalently to glial cell-derived neurotrophic factor receptors.

Identifier: GO:0030116
Parent terms: is a growth factor receptor binding
Aspect: molecular function
Evidence codes: IEA electronic annotation

Genes annotated directly (3):
- ARTN (artemin): enables, IEA
- GDNF (glial cell derived neurotrophic factor): enables, IEA
- NRTN (neurturin): enables, IEA
